Organism: Homo sapiens
Source: Human Phenotype Ontology gene annotations

Genes with this phenotype in their diseases (75):
- ABCA12 (ATP binding cassette subfamily A member 12): autosomal recessive congenital ichthyosis 4B (OMIM:242500)
- ACAN (aggrecan): spondyloepimetaphyseal dysplasia, aggrecan type (OMIM:612813, 3/3)
- AIFM1 (apoptosis inducing factor mitochondria associated 1): spondyloepimetaphyseal dysplasia, Bieganski type (OMIM:300232)
- ALMS1 (ALMS1 centrosome and basal body associated protein): Alström syndrome (ORPHA:64, occasional)
- ALOX12B (arachidonate 12-lipoxygenase, 12R type): autosomal recessive congenital ichthyosis 2 (OMIM:242100, occasional)
- ALOXE3 (arachidonate epidermal lipoxygenase 3): autosomal recessive congenital ichthyosis 2 (OMIM:242100, occasional)
- AP1G1 (adaptor related protein complex 1 subunit gamma 1): Usmani-Riazuddin syndrome, autosomal dominant (OMIM:619467, 1/7)
- ARX (aristaless related homeobox): Early infantile developmental and epileptic encephalopathy (ORPHA:1934, very rare)
- ASAH1 (N-acylsphingosine amidohydrolase 1): Farber disease (ORPHA:333, very rare)
- ASPH (aspartate beta-hydroxylase): facial dysmorphism-lens dislocation-anterior segment abnormalities-spontaneous filtering blebs syndrome (OMIM:601552, 1/2)
- BMPR1B (bone morphogenetic protein receptor type 1B): acromesomelic dysplasia 3 (OMIM:609441)
- CACNA1E (calcium voltage-gated channel subunit alpha1 E): Early infantile developmental and epileptic encephalopathy (ORPHA:1934, very rare)
- CASK (calcium/calmodulin dependent serine protein kinase): Early infantile developmental and epileptic encephalopathy (ORPHA:1934, very rare)
- CDC42BPB (CDC42 binding protein kinase beta): Chilton-Okur-Chung neurodevelopmental syndrome (OMIM:619841, 1/14)
- CDKL5 (cyclin dependent kinase like 5): Early infantile developmental and epileptic encephalopathy (ORPHA:1934, very rare)
- CHRNA1 (cholinergic receptor nicotinic alpha 1 subunit): lethal multiple pterygium syndrome (OMIM:253290)
- CHRND (cholinergic receptor nicotinic delta subunit): lethal multiple pterygium syndrome (OMIM:253290)
- CHRNG (cholinergic receptor nicotinic gamma subunit): lethal multiple pterygium syndrome (OMIM:253290)
- CTSK (cathepsin K): Pycnodysostosis (ORPHA:763, frequent)
- DDR2 (discoidin domain receptor tyrosine kinase 2): spondyloepimetaphyseal dysplasia-short limb-abnormal calcification syndrome (OMIM:271665, 2/2)
- DMXL2 (Dmx like 2): Early infantile developmental and epileptic encephalopathy (ORPHA:1934, very rare)
- FBN1 (fibrillin 1): Weill-Marchesani syndrome 2, dominant (OMIM:608328, 1/1)
- FIG4 (FIG4 phosphoinositide 5-phosphatase): Yunis-Varon syndrome (OMIM:216340, 21/23); Yunis-Varon syndrome (ORPHA:3472, frequent)
- FLNA (filamin A): heterotopia, periventricular, X-linked dominant (OMIM:300049, 1/1)
- FLNB (filamin B): atelosteogenesis type I (OMIM:108720, 1/1)
- GNAO1 (G protein subunit alpha o1): Early infantile developmental and epileptic encephalopathy (ORPHA:1934, very rare)
- GNAS (GNAS complex locus): pseudohypoparathyroidism type 1A (OMIM:103580)
- GPC3 (glypican 3): Simpson-Golabi-Behmel syndrome type 1 (OMIM:312870, 1/1)
- GPX4 (glutathione peroxidase 4): spondylometaphyseal dysplasia, Sedaghatian type (OMIM:250220)
- GRIN1 (glutamate ionotropic receptor NMDA type subunit 1): Early infantile developmental and epileptic encephalopathy (ORPHA:1934, very rare)
- GRM7 (glutamate metabotropic receptor 7): Early infantile developmental and epileptic encephalopathy (ORPHA:1934, very rare)
- HESX1 (HESX homeobox 1): septooptic dysplasia (OMIM:182230); Hypothyroidism due to deficient transcription factors involved in pituitary development or function (ORPHA:226307, occasional)
- IFT140 (intraflagellar transport 140): Cranioectodermal dysplasia 5 (OMIM:621180, 1/1)
- IGF1R (insulin like growth factor 1 receptor): growth delay due to insulin-like growth factor I resistance (OMIM:270450, 1/4)
- KCNA1 (potassium voltage-gated channel subfamily A member 1): Early infantile developmental and epileptic encephalopathy (ORPHA:1934, very rare)
- LBR (lamin B receptor): Greenberg dysplasia (OMIM:215140, 1/2)
- LGI1 (leucine rich glioma inactivated 1): Early infantile developmental and epileptic encephalopathy (ORPHA:1934, very rare)
- LHX3 (LIM homeobox 3): Hypothyroidism due to deficient transcription factors involved in pituitary development or function (ORPHA:226307, occasional)
- LHX4 (LIM homeobox 4): Hypothyroidism due to deficient transcription factors involved in pituitary development or function (ORPHA:226307, occasional)
- LMNB2 (lamin B2): microcephaly 27, primary, autosomal dominant (OMIM:619180, 2/5)
- LRP4 (LDL receptor related protein 4): sclerosteosis 2 (OMIM:614305)
- MCTP2 (multiple C2 and transmembrane domain containing 2): Distal deletion 15q syndrome (ORPHA:1596, frequent)
- NEUROD2 (neuronal differentiation 2): Early infantile developmental and epileptic encephalopathy (ORPHA:1934, very rare)
- NOG (noggin): tarsal-carpal coalition syndrome (OMIM:186570)
- OFD1 (OFD1 centriole and centriolar satellite protein): Simpson-Golabi-Behmel syndrome type 2 (OMIM:300209, 2/3)
- PCYT1A (phosphate cytidylyltransferase 1A, choline): spondylometaphyseal dysplasia-cone-rod dystrophy syndrome (OMIM:608940)
- PIGA (phosphatidylinositol glycan anchor biosynthesis class A): multiple congenital anomalies-hypotonia-seizures syndrome 2 (OMIM:300868, 1/1)
- PIGP (phosphatidylinositol glycan anchor biosynthesis class P): Early infantile developmental and epileptic encephalopathy (ORPHA:1934, very rare)
- PIGQ (phosphatidylinositol glycan anchor biosynthesis class Q): Early infantile developmental and epileptic encephalopathy (ORPHA:1934, very rare)
- PNKP (polynucleotide kinase 3'-phosphatase): Early infantile developmental and epileptic encephalopathy (ORPHA:1934, very rare)
- PORCN (porcupine O-acyltransferase): focal dermal hypoplasia (OMIM:305600)
- POU1F1 (POU class 1 homeobox 1): Hypothyroidism due to deficient transcription factors involved in pituitary development or function (ORPHA:226307, occasional)
- PPOX (protoporphyrinogen oxidase): variegate porphyria, childhood-onset (OMIM:620483, 1/1)
- PRKG2 (protein kinase cGMP-dependent 2): acromesomelic dysplasia 4 (OMIM:619636, 3/3)
- PROP1 (PROP paired-like homeobox 1): Hypothyroidism due to deficient transcription factors involved in pituitary development or function (ORPHA:226307, occasional)
- RHOBTB2 (Rho related BTB domain containing 2): Early infantile developmental and epileptic encephalopathy (ORPHA:1934, very rare)
- RMRP (RNA component of mitochondrial RNA processing endoribonuclease): anauxetic dysplasia 1 (OMIM:607095)
- RPL10 (ribosomal protein L10): intellectual developmental disorder, X-linked, syndromic 35 (OMIM:300998, 1/4); X-linked intellectual disability-cerebellar hypoplasia-spondylo-epiphyseal dysplasia syndrome (ORPHA:459070, occasional)
- RYR3 (ryanodine receptor 3): congenital myopathy 20 (OMIM:620310, 1/2)
- SCN1B (sodium voltage-gated channel beta subunit 1): Early infantile developmental and epileptic encephalopathy (ORPHA:1934, very rare)
- SCN2A (sodium voltage-gated channel alpha subunit 2): Early infantile developmental and epileptic encephalopathy (ORPHA:1934, very rare)
- SIK1 (salt inducible kinase 1): Early infantile developmental and epileptic encephalopathy (ORPHA:1934, very rare)
- SLC25A22 (solute carrier family 25 member 22): Early infantile developmental and epileptic encephalopathy (ORPHA:1934, very rare)
- SLC26A2 (solute carrier family 26 member 2): Diastrophic dysplasia (ORPHA:628, very frequent); diastrophic dysplasia (OMIM:222600); Multiple epiphyseal dysplasia type 4 (ORPHA:93307, occasional)
- SLC32A1 (solute carrier family 32 member 1): Early infantile developmental and epileptic encephalopathy (ORPHA:1934, very rare)
- SMAD4 (SMAD family member 4): Myhre syndrome (OMIM:139210)
- TBL1XR1 (TBL1X/Y related 1): Pierpont syndrome (OMIM:602342, 6/6); Pierpont syndrome (ORPHA:487825, frequent)
- TCTN3 (tectonic family member 3): orofaciodigital syndrome IV (OMIM:258860)
- TNXB (tenascin XB): Classical-like Ehlers-Danlos syndrome type 1 (ORPHA:230839, frequent)
- TRIM8 (tripartite motif containing 8): Early infantile developmental and epileptic encephalopathy (ORPHA:1934, very rare)
- TRPS1 (transcriptional repressor GATA binding 1): trichorhinophalangeal syndrome, type III (OMIM:190351)
- TRPV4 (transient receptor potential cation channel subfamily V member 4): metatropic dysplasia (OMIM:156530)
- VAC14 (VAC14 component of PIKFYVE complex): Yunis-Varon syndrome (ORPHA:3472, frequent)
- ZMIZ1: neurodevelopmental disorder with dysmorphic facies and distal skeletal anomalies (OMIM:618659)
- ZMYM2: neurodevelopmental-craniofacial syndrome with variable renal and cardiac abnormalities (OMIM:619522, 2/19)

Further genes annotated to more specific terms (266):
ABCC9, ACP5, ACTL6B, ACVR1, ADA2, ADAMTS10, ADAMTS17, ALDH3A2, ALG6, ALPK3, APC, ARHGAP31, ARID1A, ARID1B, ARID2, ARSL, ASCC3, ATP6V1B2, BCOR, BCR, BHLHA9, BICRA, BMP2, BMP4, BNIP1,
BRCA2, BRD4, BRF1, BRIP1, CANT1, CBFB, CCDC22, CDKN1C, CHD7, CHST11, CHST3, CILK1, CLCN7, CNOT2, COG4, COL10A1, COL2A1, COMP, COX4I1, CPLX1, CREBBP, CRIPT, CRKL, CTBP1, CUL7,
CWC27, DHCR7, DHODH, DLK1, DLL4, DOCK6, DOT1L, DPF2, DVL1, DYNC2LI1, EDA, EDA2R, EIF2AK3, EIF4A3, EOGT, EP300, ERF, ERI1, ESCO2, EVC, EVC2, FANCA, FANCD2, FANCE, FANCF,
FANCI, FGD1, FGF10, FGFR1, FGFR2, FGFR3, FGFRL1, FN1, FTSJ1, FZD2, GATA1, GDF5, GeneID:105259599, GGCX, GJA1, GJA5, GJA8, GLI1, GLI3, GMNN, GNB2, GNPNAT1, GPC4, HDAC8, HEATR3,
HMGA2, HNRNPR, HOXA13, HOXD13, IFT122, IFT43, IFT52, IFT57, IGF2, IHH, INTU, IRX5, JAG1, KCNH1, KCNJ8, KCNN3, KDM1A, KDM5C, KDM6A, KDM6B, KIF15, KMT2A, KMT2D, KNSTRN, LAMA5,
LEF1, LETM1, LMNA, LTBP2, MAP3K7, MAPK1, MASP1, MAU2, MBD5, MECOM, MED12, MED16, MEG3, MEIS2, MGP, MIR17HG, MTOR, MYCN, NELFA, NFIX, NIN, NIPBL, NOTCH1, NOTCH2, NSD2,
NXN, OBSL1, PALB2, PCNT, PDE4D, PDGFRB, PGAP2, PGAP3, PHF6, PIGB, PIGF, PIGG, PIGL, PIGN, PIGO, PIGS, PIGV, PIGW, PIGY, PIK3C2A, PIK3CD, PKDCC, PLAG1, POC1A, POLA1,
POR, PRKACA, PRKACB, PRMT7, PSMD12, PTBP1, PTCH1, PTH1R, PTHLH, PUF60, PUM1, RAC1, RAD21, RAD51C, RAI1, RBBP8, RBM8A, RBPJ, RECQL4, RIPK4, RMP64, RNU4ATAC, ROBO1, ROR2, RPL11,
RPL15, RPL17, RPL18, RPL26, RPL27, RPL31, RPL35, RPL35A, RPL5, RPL8, RPL9, RPS10, RPS15A, RPS17, RPS19, RPS20, RPS24, RPS26, RPS27, RPS28, RPS29, RPS6KA3, RPS7, RTL1, RUNX2,
SALL4, SETBP1, SF3B4, SIN3A, SLC25A24, SLX4, SMARCA2, SMARCA4, SMARCB1, SMARCC2, SMARCD1, SMARCE1, SMC1A, SMC3, SOX11, SOX4, SOX9, SRCAP, STAMBP, SVBP, TBC1D24, TBX3, TBX5, TFAP2A, TFAP2B,
TOP2B, TRPM3, TSR2, TWIST1, UBE2T, VKORC1, VPS35L, WDR19, WDR35, WHCR, WIPI2, WNT5A, ZBTB20, ZMPSTE24, ZNF699, ZRSR2

Phenotype: Short finger
Abnormally short finger associated with developmental hypoplasia.
Identifier: HP:0009381
Synonyms: Hypoplastic digits; Hypoplastic fingers; Hypoplastic/small fingers; Stubby finger; Stubby fingers
Parent terms: is a Aplasia/Hypoplasia of fingers; is a Short digit
Child terms with annotated genes: Short middle phalanx of finger (57); Short 5th finger (69); Short 4th finger (6); Short 3rd finger (5); Short 2nd finger (19); Short thumb (133); Short distal phalanx of finger (124); Short proximal phalanx of finger (7)
